Sp1 (Sp1 transcription factor) (part 4 of 4)
Rattus norvegicus, UniBind robust binding sites

Method: ChIP-seq peaks with a well-placed motif match, within 1000 bases of a transcription start site

Genes with a site, most supported first, continued:
Sdhb, Atp13a2, Crocc, Necap2, Szrd1, Fbxo42, Cplane2, Arhgef19, Epha2, Zbtb17, ENSRNOG00000060917, Slc25a34, ENSRNOG00000021526, Ddi2, Agmat, Casp9, Efhd2, Fhad1, Tmem51, Prdm2, Pramef8, Vps13d, Tnfrsf1b, ENSRNOG00000054302, 2510039O18Rikl,
Clcn6, Agtrap, Mad2l2, ENSRNOG00000058247, Fbxo44, Fbxo2, Ubiad1, Mtor, Exosc10, Srm, Masp2, Tardbp, Ciroz, ENSRNOG00000045061, Casz1, Pex14, Dffa, Kif1b, Ube4b, Rbp7, Nmnat1, Lzic, Ctnnbip1, Tmem201, Slc25a33,
Spsb1, H6pd, Gpr157, Slc2a5, Eno1, Rere, Mir6332, Errfi1, Park7, Tnfrsf9, Per3, Vamp3, Camta1, Dnajc11, Thap3, Phf13, Klhl21, Zbtb48, Tas1r1, Nol9, Plekhg5, Espn, Acot7, Icmt, Rpl22,
Kcnab2, Nphp4, C5h1orf174, Cep104, Dffb, Lrrc47, ENSRNOG00000043193, Wrap73, Tprg1l, Megf6, Arhgef16, ENSRNOG00000013468, Pank4, Pex10, Rer1, Morn1, Ski, Faap20, Prkcz, Nadk, Slc35e2b, Cdk11b, Mib2, ENSRNOG00000042062, Ssu72,
ENSRNOG00000042211, Atad3a, Vwa1, Mrpl20, Ccnl2, Dvl1, Ints11, Cptp, Acap3, Pusl1, Ube2j2, B3galt6, Sdf4, Agrn, Noc2l, Crim1, Fez2, Strn, Gpatch11, Heatr5b, Eif2ak2, Cebpz, Ndufaf7, Prkd3, Cdc42ep3,
Cyp1b1, Atl2, LOC120093309, Hnrnpll, Galm, Ttc39d, Srsf7, Gemin6, ENSRNOG00000030319, Sos1, Map4k3, Pkdcc, Cox7a2l, Kcng3, ENSRNOG00000054672, Zfp36l2, Thada, Abcg5, Abcg8, Lrpprc, ENSRNOG00000054592, Ppm1b, Prepl, ENSRNOG00000060905, ENSRNOG00000058827,
Srbd1, Epas1, ENSRNOG00000015415, Cript, Socs5, Mcfd2, Ttc7a, Msh2, Epcam, Msh6, Ppp1r21, Mtm1, Alkbh8, Cwf19l2, Fam98a, Rasgrp3, Ttc27, Birc6, Yipf4, Slc30a6, Spast, Dpy30, Wdr43, Spdya, Ppp1cb,
Ypel5, Lbh, Lclat1, LOC120093473, Xdh, ENSRNOG00000052357, Babam2, Rbks, Mrpl33, Slc4a1ap, Supt7l, Gpn1, Zfp512, Ift172, Krtcap3, Nrbp1, Ppm1g, Zfp513, Eif2b4, Snx17, Gtf3c2, Mpv17, Slc30a3, Cad, ENSRNOG00000006326,
Slc5a6, Preb, Abhd1, Cgref1, Khk, Emilin1, ENSRNOG00000008605, Agbl5, Tmem214, Dpysl5, Cenpa, Kcnk3, Cib4, Selenoi, Hadha, Rab10, Kif3c, Dtnb, Efr3b, Dnajc27, Ptrhd1, Cenpo, Ncoa1, Atad2b, Klhl29,
Wdcp, Sf3b6, Fam228b, Pfn4, Ldah, Hs1bp3, Rhob, Pum2, Sdc1, Laptm4a, Matn3, Wdr35, Ttc32, Rdh14, Gen1, Smc6, Rad51ap2, Cyria, Mycn, Ddx1, Nbas, Lratd1, Ntsr2, E2f6, Rock2,
Slc66a3, Cimip5, Pdia6, Nol10, Odc1, Hpcal1, Cpsf3, Itgb1bp1, Iah1, Adam17, Ywhaq, Taf1b, Klf11, Rrm2, ENSRNOG00000057498, Mboat2, Kidins220, Cmpk2, Rnaseh1, Adi1, Trappc12, Sntg2, Tmem18, Acp1, Sh3yl1,
Fam110c, Dld, Cbll1, Bcap29, Dus4l, Hbp1, Prkar2b, Ccdc71l, Nampt, Sypl1, Atxn7l1, Polr1f, Twist1, Snx13, Ahr, Tspan13, Bzw2, Ankmy2, Crppa, Etv1, ENSRNOG00000004282, ENSRNOG00000047769, Ifrd1, Zfp277, Dnajb9,
Pnpla8, ENSRNOG00000058248, Stxbp6, Nova1, Foxg1, Prkd1, G2e3, Scfd1, Ap4s1, Strn3, Hectd1, Heatr5a, Dtd2, Nubpl, Arhgap5, ENSRNOG00000052473, ENSRNOG00000059853, Egln3, ENSRNOG00000034203, Sptssa, Eapp, ENSRNOG00000054722, ENSRNOG00000061201, Snx6, Cfl2,
2700097O09Rikl, Srp54a, ENSRNOG00000046391, Prorp, Ppp2r3c, Psma6, Nfkbia, ENSRNOG00000008225, ENSRNOG00000048292, Brms1l, ENSRNOG00000051077, Mbip, ENSRNOG00000008826, Mipol1, Prps1l3, Foxa1, Sec23a, U2l3, Trappc6b, Pnn, Mia2, Fbxo33, Dorip1, Klhl28, Togaram1,
Prpf39, Fkbp3, Lrr1, Mgat2, Dnaaf2, Pole2, Klhdc1, Klhdc2, Nemf, ENSRNOG00000046615, ENSRNOG00000048912, ENSRNOG00000058083, ENSRNOG00000004791, Sos2, L2hgdh, Dmac2l, Map4k5, Atl1, Sav1, Nin, Pygl, Trim9, Tmx1, Frmd6, Actr10,
Psma3, Arid4a, Dact1, Daam1, Jkamp, Dhrs7, Mnat1, Trmt5, Slc38a6, Cdc50b, Prkch, Hif1a, Snapc1, Ppp2r5e, ENSRNOG00000051449, Sgpp1, AABR07064867.2, Syne2, Mthfd1, Akap5, Zbtb25, Zbtb1, Hspa2, Ppp1r36, Sptb,
ENSRNOG00000007336, Churc1, Max, Pals1, Atp6v1d, Eif2s1, Plek2, Plekhh1, Pigh, Arg2, Vti1b, Rdh11, Zfyve26, Zfp36l1, Actn1, Dcaf5, Exd2, Erh, Slc39a9, Susd6, Srsf5, Slc10a1, Smoc1, Cox16, Synj2bp,
Med6, ENSRNOG00000054814, Ttc9, Map3k9, Pcnx1, Dpf3, Dcaf4, Zfyve1, Psen1, Riox1, Acot2, Heatr4, Acot4, Acot5-ps1, Dnal1, Pnma1, Mideas, Ptgr2, Zfp410, Fam161b, Coq6, Bbof1, Aldh6a1, Lin52, Abcd4,
Npc2, Isca2, Arel1, Fcf1, Ylpm1, Dlst, Pgf, Eif2b2, Mlh3, Acyp1, Zc2hc1c, Nek9, Tmed10, Fos, ENSRNOG00000057609, Flvcr2, Erg28, Tgfb3, Ift43, Gpatch2l, Angel1, ENSRNOG00000055422, ENSRNOG00000061785, Cipc, Tmem63c,
Pomt2, Gstz1, ENSRNOG00000045857, Samd15, Ahsa1, Vipas39, ENSRNOG00000057319, Sptlc2, Snw1, Adck1, Cep128, Gtf2a1, Sel1l, Galc, Spata7, Ptpn21, Zc3h14, ENSRNOG00000060126, Eml5, Ttc8, ENSRNOG00000055490, Foxn3, Psmc1, Nrde2, Calm1,
LOC120093307, Rps6ka5, Ccdc88c, Trip11, Atxn3, Rin3, Lgmn, Itpk1, Lyset, Moap1, Ubr7, Gon7, Otub2, ENSRNOG00000061032, Ddx24, Ifi27, Ifi27l2a, Ppp4r4, Serpina6, Serpina1, Serpina11, Serpina3m, Serpina3c, Serpina3l, Gsc,
Syne3, Glrx5, Gskip, Ak7, Papola, Vrk1, Ccnk, ENSRNOG00000051719, Hhipl1, Cyp46a1, Yy1, Slc25a29, Mir345, Slc25a47, Wars1, ENSRNOG00000048809, Dio3, Ppp2r5c, Dync1h1, Hsp90aa1, Wdr20, Mok, ENSRNOG00000058990, Zfp839, Cinp,
Ankrd9, Traf3, Cdc42bpb, Exoc3l4, AABR07065589.1, Tnfaip2, Mark3, Klc1, Zfyve21, Aspg, ENSRNOG00000035489, Kif26a, Adss1, Siva1, Zbtb42, Clba1, Cdca4, Nudt14, Btbd6, Brf1, Pacs2, Tex22, Crip2, Crip1, Tmem121,
Zfp386, Dync2i1, Esyt2, Ncapg2, Ptprn2, ENSRNOG00000005943, ENSRNOG00000055515, Arl13b, Hsd17b6, LOC134479640, Naca, Ptges3, Atp5f1b, Rbms2, Gls2, Spryd4, Timeless, Apon, Stat2, Pan2, Cnpy2, Cs, Coq10a, Ankrd52, Slc39a5,
Nabp2, Smarcc2, ENSRNOG00000054140, Esyt1, Zc3h10, Pa2g4, Erbb3, Suox, Rab5b, Cdk2, Pmel, Pym1, Mmp19, Dnajc14, Ormdl2, Sarnp, Cd63, ENSRNOG00000053850, Bloc1s1, Itga7, Tmt1b, Neurod4, Sirt6, Tle6, Tle5,
Gna11, Ncln, ENSRNOG00000048878, ENSRNOG00000059661, Dohh, Fzr1, Mfsd12, Hmg20b, Pip5k1c, Mrpl54, Zfr2, Dapk3, Eef2, Pias4, Zbtb7a, Map2k2, Thop1, Sgta, Slc39a3, Gadd45b, Lmnb2, Timm13, Lsm7, Sppl2b, Oaz1,
ENSRNOG00000019247, Sf3a2, Dot1l, Ap3d1, Mob3a, Izumo4, Mknk2, Btbd2, Csnk1g2, Scamp4, Abhd17a, Klf16, Rexo1, Atp8b3, LOC120093905, Tcf3, Uqcr11, Mbd3, Mex3d, Adamtsl5, Pcsk4, Reep6, Apc2, Rps15, Dazap1,
Gamt, Ndufs7, ENSRNOG00000016193, ENSRNOG00000015999, Midn, Stk11, Sbno2, Gpx4, Polr2e, Wdr18, Arid3a, R3hdm4, Med16, ENSRNOG00000052058, Ptbp1, Arhgap45, Abca7, Tmem259, ENSRNOG00000061260, Rnf126, Fgf22, Polrmt, Bsg, Cdc34, Tpgs1,
C2cd4c, Mier2, Plpp2, 2610008E11Rikl, Hacl2, Notch3, Brd4, Akap8l, Wiz, ENSRNOG00000056811, Pglyrp2, Cyp4f17, Cyp4f5, ENSRNOG00000062306, Cyp4f40, Zfp472, Adamts10, Zfp414, Hnrnpm, Marchf2, Rab11b, Kank3, ENSRNOG00000006939, Rps28, Ndufa7,
Timp3, Fbxo7, Rtcb, Ascl4, Prdm4, Pwp1, Abtb3, ENSRNOG00000057536, Cry1, Mterf2, ENSRNOG00000006987, Polr3b, Ckap4, Nuak1, Ric8b, Appl2, Washc4, Aldh1l2, Nopchap1, Chst11, Txnrd1, Nfyb, Hcfc2, Tdg, Uqcc6,
Ttc41, Hsp90b1, ENSRNOG00000049093, Nt5dc3, Pah, Igf1, Parpbp, Nup37, Washc3, Dram1, Gnptab, Chpt1, Arl1, Rps12l4, Utp20, LOC120093931, Nr1h4, Scyl2, Actr6, Bltp3b, Apaf1, Ikbip, ENSRNOG00000008289, Tmpo, Nedd1,
Cdk17, Lta4h, Hal, ENSRNOG00000057175, Ccdc38, Amdhd1, Snrpf, ENSRNOG00000055887, Metap2, Vezt, Fgd6, Nr2c1, Ndufa12, Tmcc3, Cradd, Ube2n, Btg1, Tmtc3, Cep290, Rlig1, Atp2b1, Poc1b, Kitlg, Tmtc2, Ccdc59,
Mettl25, ENSRNOG00000061159, Acss3, Lin7a, Pawr, Ppp1r12a, E2f7, Csrp2, Zdhhc17, Osbpl8, Bbs10, Nap1l1, Phlda1, Krr1, Caps2, Atxn7l3b, Tbc1d15, Rab21, ENSRNOG00000057380, ENSRNOG00000003993, Zfc3h1, Lgr5, Ptprr, Cct2, Frs2,
Yeats4, Cpsf6, ENSRNOG00000034134, Mdm2, Slc35e3, Nup107, Saxo6, Cand1, Msrb3, Lemd3, Wif1, Rassf3, Tbk1, Xpot, C7h12orf56, Kics2, Rxylt1, Helb, Irak3, Usp15, ENSRNOG00000045681, Mon2, ENSRNOG00000035642, Ppm1h, AABR07057353.2,
Avpr1a, Slc16a7, ENSRNOG00000061135, Lrig3, Atp23, ENSRNOG00000059728, ENSRNOG00000054306, ENSRNOG00000047598, Tsfm, Eef1akmt3, Mettl1, Cdk4, Marchf9, Tspan31, Agap2, Os9, Rps26l1, Dtx3, Pip4k2c, Kif5a, Dctn2, Mars1, Gli1, Shmt2, Nxph4,
Lrp1, Stat6, Nab2, Zbtb39, Uqcrb, Mterf3, Ptdss1, Sdc2, Cpq, Mtdh, Laptm4b, Rpl30, Pop1, Rida, Nipal2, Stk3, Osr2, Cox6c, Fbxo43, Polr2k, Spag1, Rnf19a, Pabpc1, Ywhaz, Zfp706,
Ncald, Rrm2b, Klf10, Azin1, Atp6v1c1, Fzd6, Dcaf13, Slc25a32, Dpys, Lrp12, Oxr1, Emc2, Eny2, Nudcd1, Ebag9, ENSRNOG00000004387, Rad21, ENSRNOG00000046124, Med30, Ext1, Samd12, Enpp2, Taf2, Dscc1, Deptor,
Mrpl13, Mtbp, Sntb1, Zhx2, Derl1, Tbc1d31, C7h8orf76, Zhx1, Ntaq1, Atad2, Fbxo32, Fam91a1, Tmem65, Tyw2, Rnf139, ENSRNOG00000009364, Mtss1, Sqle, Nsmce2, Washc5, Trib1, ENSRNOG00000062170, Efr3a, Ndrg1, ENSRNOG00000061402,
St3gal1, ENSRNOG00000046527, Zfat, Chrac1, Dennd3, Arc, Jrk, ENSRNOG00000058042, Them6, Lynx1, Ly6e, Zfp41, Gli4, Top1mt, Rhpn1, Mafa, Zc3h3, Gsdmd, Naprt, Tigd5, ENSRNOG00000054724, Gfus, ENSRNOG00000043439, Zfp707, Mapk15,
Sack1h, Scrib, Puf60, Nrbp2, Plec, Parp10, Grina, Oplah, Exosc4, Gpaa1, Cyc1, Sharpin, Maf1, Wdr97, Hgh1, Mroh1, Hsf1, Bop1, Dgat1, Fbxl6, Slc52a2, Adck5, ENSRNOG00000060996, Cpsf1, Slc39a4,
Vps28, Tonsl, Tmem276, Kifc2, Ppp1r16a, Slc33a2, Lrrc14, Recql4, ENSRNOG00000045765, Arhgap39, Zfp251, C7h8orf33, Rbfox2, AABR07058479.1, Myh9, Txn2, Foxred2, Eif3d, ENSRNOG00000006226, Ift27, ENSRNOG00000056922, Tst, Mpst, Tmprss6, ENSRNOG00000055973,
Mfng, Card10, Sh3bp1, Pdxp, Lgals1, Nol12, Triobp, Gcat, Ankrd54, Micall1, C7h22orf23, Polr2f, Pick1, Pla2g6, Maff, Tmem184b, Ddx17, ENSRNOG00000013892, Tomm22, Josd1, Gtpbp1, Sun2, Dnal4, Cbx6, Cbx7,
Rpl3, Snord43, ENSRNOG00000059190, Syngr1, Tab1, Mief1, Atf4, Rps19bp1, Tnrc6b, Adsl, Sgsm3, ENSRNOG00000058619, Mrtfa, St13, ENSRNOG00000019070, Xpnpep3, Rbx1, ENSRNOG00000041449, L3mbtl2, Rangap1, Zc3h7b, Tef, ENSRNOG00000024177, Tob2, Aco2,
Phf5a, Polr3h, Pmm1, Desi1, Xrcc6, Snu13, Srebf2, Cenpm, Wbp2nl, Naga, Pheta2, ENSRNOG00000008461, Ndufa6, Cyp2d4, Cyp2d5, Cyp2d3, ENSRNOG00000056943, Serhl2, Rrp7a, Poldip3, Rnu12, Cyb5r3, Arfgap3, Pacsin2, Ttll1,
Bik, Mcat, Tspo, Scube1, Pnpla3, Samm50, Parvb, ENSRNOG00000021671, Phf21b, Arhgap8, Nup50, Kiaa0930, Siral2, Fbln1, Atxn10, Ppara, Cdpf1, Ttc38, Gtse1, Trmu, Gramd4, Cerk, Tbc1d22a, ENSRNOG00000037087, Brd1,
Alg12, Creld2, Pim3, Trabd, Selenoo, Tubgcp6, Hdac10, Mapk11, Dennd6b, Sbf1, Adm2, Ncaph2, Lmf2, Cimap1b, Chkb, ENSRNOG00000045580, Arsa, Shank3, ENSRNOG00000052743, Rabl2, Alg10, ENSRNOG00000051808, Cpne8, Abcd2, Slc2a13,
Lrrk2, Gxylt1, Yaf2, Zcrb1, Pphln1, Prickle1, Irak4, Twf1, ENSRNOG00000051660, Arid2, Scaf11, Slc38a1, Slc38a2, ENSRNOG00000058147, Amigo2, Pced1b, Rpap3, Rapgef3, Slc48a1, Vdr, Tmem106c, Pfkm, Asb8, Zfp641, Ccnt1,
Adcy6, Cacnb3, Ddx23, Rnd1, Arf3, Ddn, Kmt2d, Rhebl1, Dhh, Lmbr1l, Tuba1a, ENSRNOG00000060728, Tuba1c, Troap, C1ql4, Dnajc22, Mcrs1, Tmbim6, Bcdin3d, Racgap1, Smarcd1, Gpd1, Cers5, Lima1, Dip2b,
Atf1, Tmprss12, Tmt1a, AABR07058899.1, Letmd1, Csrnp2, Tfcp2, Dazap2, ENSRNOG00000048932, Slc4a8, Acvr1b, Tamalin, ENSRNOG00000060019, AC119007.5, Nr4a1, Atg101, Krt8, ENSRNOG00000057674, Krt18, ENSRNOG00000010103, Spryd3, Soat2, Csad, Rarg, Slc61a1,
Pfdn5, Myg1, Aaas, Sp1, Prr13, Pcbp2, Tarbp2, Atf7, Hoxc13, ENSRNOG00000052893, ENSRNOG00000052450, Cbx5, Hnrnpa1, Copz1, Zfp385a, Itga5, Aasdhppt, Msantd4, Dcun1d5, Tmem123, Birc3, Yap1, Cfap300, Cep126, Arhgap42,
Ccdc82, Jrkl, Mtmr2, Cep57, Fam76b, Sesn3, ENSRNOG00000052076, Cwc15, ENSRNOG00000024726, Fut4, Ankrd49, Mre11, ENSRNOG00000056945, Panx1, Med17, Bkgd, Taf1d, Cep295, Slc36a4, Chordc1, ENSRNOG00000020368, Pin1, Shfl, Ppan, Dnmt1,
S1pr2, Mrpl4, Icam1, Fdx2, Raver1, Tyk2, Cdc37, Keap1, Atg4d, Kri1, Ilf3, Qtrt1, Dnm2, Tmed1, Carm1, ENSRNOG00000009255, Yipf2, Smarca4, Ldlr, Spc24, Kank2, Angptl8, Dock6, Rab3d, Tmem205,
Ccdc159, Plppr2, Swsap1, Rgl3, Odad3, Prkcsh, Zfp653, Elof1, Acp5, Pigy, Matcap2, Rp9, Bbs9, ENSRNOG00000056108, Bmper, Dpy19l1, Tbx20, Herpud2, Septin7, Eepd1, Glb1l2, Thyn1, Acad8, Ncapd3, Vps26b,
Jam3, Snx19, Zbtb44, Nfrkb, Fli1, Ets1, St3gal4, ENSRNOG00000009993, ENSRNOG00000053126, Srpra, Foxred1, Siral1, Rpusd4, Cdon, Stt3a, Tmem218, Ccdc15, Msantd2, Esam, Nrgn, ENSRNOG00000056347, Spa17, Siae, Tbrg1, ENSRNOG00000047843,
Zfp202, Hspa8, Ubash3b, ENSRNOG00000008305, LOC120094489, Tbcel, ENSRNOG00000052484, Arhgef12, Oaf, Nectin1, ENSRNOG00000060536, Usp2, Rnf26, Cbl, AC112557.1, C2cd2l, Dpagt1, H2ax, ENSRNOG00000057300, Hmbs, Vps11, Hyou1, Slc37a4, Trappc4, Rps25,
Cenatac, AC105645.5, Ddx6, Phldb1, Arcn1, Ift46, Tmem25, ENSRNOG00000014700, Ube4a, Mpzl2, ENSRNOG00000026753, Bace1, Rnf214, Pcsk7, Sidt2, Pafah1b2, Sik3, Apoa1, Apoc3, Zpr1, Bud13, Rexo2, Rbm7, C8h11orf71, Nnmt,
Zbtb16, Usp28, Zw10, Pts, Bco2, Timm8b, Sdhd, Nkapd1, Pih1d2, Dlat, Hspb2, Fdxacb1, Alg9, Ppp2r1b, Sik2, Layn, Arhgap20, Fdx1, Zc3h12c, Ddx10, Exph5, Poglut3, C8h11orf65, Npat, Atm,
Acat1, Cul5, ENSRNOG00000009008, Slc35f2, Tnfaip8l3, Dmxl2, ENSRNOG00000059834, Idh3a, Dnaja4, Skic8, Ireb2, Hykk, Psma4, Chrna5, Ube2q2, Fbxo22, Nrg4, Etfa, Rcn2, Tspan3, Hmg20a, Peak1, Snx33, ENSRNOG00000017460, Snupn,
Ptpn9, Man2c1, Neil1, Commd4, Scamp5, Rpp25, LOC148004154, Fam219b, Mpi, Scamp2, Ulk3, Csk, Edc3, Clk3, Arid3b, Ubl7, Sema7a, Pml, Stoml1, Cd276, Nptn, Adpgk, Bbs4, Arih1, Hexa,
Parp6, Pkm, Senp8, Myo9a, Lrrc49, Uaca, ENSRNOG00000062271, ENSRNOG00000058023, LOC100360522, Kif23, ENSRNOG00000048851, Anp32a, Fem1b, Cln6, Pias1, ENSRNOG00000057119, Map2k5, C8h15orf61, Iqch, Aagab, Smad3, Lctl, Zwilch, Rpl4, Snapc5,
Ids, ENSRNOG00000037352, Tmem185a, Dis3l, Rab11a, Ints14, Hacd3, Dpp8, ENSRNOG00000052027, ENSRNOG00000060577, Parp16, Clpx, Pdcd7, Rasl12, Mtfmt, Spg21, Plekho2, Pif1, Rbpms2, Oaz2, Trip4, Ppib, Snx22, Snx1, Dapk2,
Herc1, Usp3, ENSRNOG00000061552, Rab8b, Rps27l, Lactb, Tpm1, Vps13c, Rora, Ice2, Anxa2, Bnip2, Gtf2a2, Rnf111, Sltm, AABR07070609.1, Mindy2, Adam10, Polr2m, Cgnl1, Tcf12, Zfp280d, Nedd4, Dnaaf4, Pierce2,
Ccpg1, Pigb, Rab27a, Rsl24d1, ENSRNOG00000053321, Onecut1, Atosa, Arpp19, Gnb5, Mapk6, Leo1, Tmod3, Lysmd2, Lrrc1, Gclc, Fbxo9, Cilk1, Gsta4, Gsta2, Cgas, Mto1, ENSRNOG00000009330, Cox7a2, Cdc50a, Senp6,
Irak1bp1, Hmgn3, Lca5, Sh3bgrl2, Elovl4, Ttk, Bckdhb, Tent5a, Tpbg, Ube3d, Dop1a, Pgm3, Rwdd2a, Me1, Cyb5r4, Cep162, Nt5e, Snx14, Zfp949, ENSRNOG00000061827, Mthfs, Tmed3, Ctsh, Morf4l1, Adamts7,
Tbc1d2b, Zic1, Zic4, Plscr4, Dipk2a, Slc9a9, U2surp, ENSRNOG00000032374, Trpc1, Pls1, Atr, Xrn1, Rnf7, Rasa2, Pxylp1, Spsb4, ENSRNOG00000054553, Slc25a36, Nmnat3, ENSRNOG00000013794, ENSRNOG00000046364, Mrps22, Foxl2, Pik3cb, Esyt3,
Mras, AABR07071287.1, ENSRNOG00000051863, Armc8, Dbr1, Sox14, Nck1, Stag1, Pccb, Ppp2r3a, Cep63, Anapc13, Amotl2, Ryk, Slco2a1, Tf, Inhca, Topbp1, Cdv3, Nphp3, Acad11, Uba5, Dnajc13, Mrpl3, Nudt16,
ENSRNOG00000052395, Pik3r4, ENSRNOG00000046630, Wdr82, Ppm1m, Twf2, Alas1, Rpl29, Acy1, Abhd14a, Parp3, Rrp9, Tex264, Rbm15b, Manf, Dock3, ENSRNOG00000049556, Mapkapk3, Cish, Hemk1, C8h3orf18, Tmem115, Nprl2, Cyb561d2, Rassf1,
Tusc2, Hyal2, Hyal1, ENSRNOG00000016093, Naa80, Ifrd2, Gnai2, Slc38a3, Sema3f, Rbm5, Rbm6, Mon1a, Mst1r, Traip, Inka1, Gmppb, Rnf123, Apeh, Nicn1, Amt, Tcta, Gpx1, Usp4, C8h3orf62, Klhdc8b,
Ccdc71, Usp19, Qars1, Qrich1, Impdh2, Ndufaf3, ENSRNOG00000035456, Arih2, Slc25a20, Prkar2a, Ip6k2, LOC120094456, Slc26a6, Uqcrc1, Pfkfb4, Shisa5, Trex1, Nme6, Cdc25a, Map4, Smarcc1, Cspg5, Elp6, Scap, Ptpn23,
Setd2, Tmie, AC132539.3, Rtp3, Lrrfip2, Mlh1, Epm2aip1, Dclk3, Pdcd6ip, Clasp2, Ubp1, Glb1, Cmtm6, ENSRNOG00000010986, Cmtm8, Gpd1l, Stt3b, Tgfbr2, Azi2, Cmc1, Eomes, ENSRNOG00000029910, Itga9, Vill, Plcd1,
Dlec1, Oxsr1, Myd88, Acaa1a, Xylb, Acvr2b, Exog, Wdr48, Gorasp1, Ttc21a, Csrnp1, ENSRNOG00000047621, ENSRNOG00000055201, Slc25a38, Rpsa, Eif1b, LOC120094297, Rpl14, ENSRNOG00000060074, Vipr1, Ss18l2, Higd1a, Cyp8b1, Snrk, Ano10,
Abhd5, LOC102552874, Tcaim, Zkscan7, RGD1311745, Kif15, Tmem42, Exosc7, Tmem158, Lars2, Limd1, Sacm1l, Lztfl1, Fyco1, Tbc1d5, Sgo1, Trip10, C3, Brcc3, Slc25a23, Khsrp, Gtf2f1, Alkbh7, Clpp, Mllt1,
Rfx2, Dus3l, Ndufa11, ENSRNOG00000048897, Lonp1, Catsperd, ENSRNOG00000033473, Safb2, Safb, Kdm4b, Uhrf1, Dpp9, Mydgf, ENSRNOG00000045999, Plin5, Plin4, Hdgfl2, Ubxn6, Chaf1a, Sh3gl1, Mpnd, Yju2, Mocs1, Unc5cl, Oard1,
Nfya, Frs3, ENSRNOG00000046316, Usp49, Med20, Bysl, Ccnd3, Taf8, C9h6orf132, Cimip3, Mrps10, Ubr2, ENSRNOG00000022566, Tbcc, Rpl7l1, Pex39, Cnpy3, Pex6, Mea1, Klhdc3, Rrp36, Cul7, Mrpl2, Klc4, Srf,
Cul9, Dnph1, Ttbk1, Slc22a7, Zfp318, Abcc10, Tjap1, Lrrc73, Yipf3, Polr1c, Xpo5, Polh, Gtpbp2, Mad2l1bp, Rsph9, Mrps18a, Vegfa, ENSRNOG00000052724, Mrpl14, Slc29a1, Hsp90ab1, Slc35b2, Nfkbie, Aars2, Cdc5l,
Enpp4, ENSRNOG00000054665, Enpp5, Rcan2, Cyp39a1, Slc25a27, ENSRNOG00000052332, ENSRNOG00000061311, Cd2ap, Mmut, Mcm3, Tram2, Ogfrl1, Smap1, ENSRNOG00000028087, Lmbrd1, Phf3, Ptp4a1, Vma22, Imp4, Dst, Zfp451, Rab23, Prim2, Ptpn18,
Cfc1, LOC148003678, Fam168b, Plekhb2, Hs6st1, Uggt1, Neurl3, Arid5a, Kansl3, Lman2l, Cnnm4, Cnnm3, ENSRNOG00000023995, Cox5b, Actr1b, Vwa3b, Inpp4a, ENSRNOG00000018102, Unc50, Mgat4a, Tsga10, Lipt1, Txndc9, Rev1, Pdcl3,
ENSRNOG00000046060, Rpl31, Tbc1d8, Cnot11, Rnf149, Rfx8, Map4k4, Il1r1, Slc9a2, Slc67a2, Mrps9, ENSRNOG00000016444, Tgfbrap1, Tslig2, Nck2, Tex30, Poglut2, Ercc5, Wdr75, Slc40a1, Osgepl1, Pms1, Hibch, Mfsd6, Nemp2,
Nab1, Gls, Stat1, Myo1b, Nabp1, ENSRNOG00000052194, Slc39a10, Stk17b, Ccdc150, ENSRNOG00000051735, Gtf3c3, Pgap1, Ankrd44, Sf3b1, Coq10b, ENSRNOG00000057866, Hspd1, Hspe1, Mob4, C9h2orf69, Tyw5, Maip1, Kctd18, Sgo2, Aox1,
ENSRNOG00000062125, Bzw1, Clk1, Ppil3, Orc2, Ndufb3, Cflar, Casp8, Stradb, Trak2, Tmem237, Als2, Fzd7, Sumo1, Nop58, Bmpr2, Fam117b, Wdr12, ENSRNOG00000051812, Cyp20a1, Pard3b, Nrp2, Ndufs1, Eef1b2, Creb1,
Mettl21a, Ccnyl1, ENSRNOG00000058926, Fzd5, Plekhm3, Rpe, Acadl, Lancl1, Cps1, Bard1, Atic, Fn1, AABR07068042.1, Mreg, ENSRNOG00000054184, ENSRNOG00000061106, ENSRNOG00000061528, ENSRNOG00000057887, Tmem169, Pecr, Xrcc5, Smarcal1, ENSRNOG00000023385, Igfbp2, Tns1,
Arpc2, Aamp, Pnkd, Tmbim1, Ctdsp1, Cnot9, Bcs1l, Zfp142, Rnf25, Stk36, Cyp27a1, ENSRNOG00000035455, Ihh, Nhej1, Cnppd1, Retreg2, Zfand2b, Abcb6, Atg9a, Ankzf1, Glb1l, Stk16, Tuba4a, Dnajb2, Dnpep,
Chpf, Tmem198, Stk11ip, Epha4, Pax3, Ap1s3, Wdfy1, Mrpl44, Serpine2, Cul3, Dock10, ENSRNOG00000053377, Irs1, Rhbdd1, Agfg1, Pid1, Trip12, Fbxo36, Sp110, Sp140, Cab39, Itm2c, C9h2orf72, Psmd1, Armc9,
B3gnt7, Nucleolin, Ptma, Pde6d, Cops7b, Eif4e2, Efhd1, Gigyf2, Neu2, Atg16l1, Ugt1a1, Hjurp, ENSRNOG00000059544, Spp2, ENSRNOG00000061524, Sh3bp4, Cops8, Lrrfip1, Scly, Ilkap, Hes6, Per2, Ift54, Asb1, Hdac4,
ENSRNOG00000059110, Ndufa10, Cops9, ENSRNOG00000057389, Rnpepl1, Agxt, Sned1, Mterf4, Hdlbp, Septin2, Farp2, ENSRNOG00000030738, Stk25, Bok, Thap4, Atg4b, Ing5, D2hgdh, Fam174a, St8sia4, Slco4c1, Nudt12, ENSRNOG00000057630, Fbxl17, Ppip5k2,
Gin1, Macir, Man2a1, Vapa, Rab31, Twsg1, Ndufv2, Rab12, Ptprm, Lrrc30, Lama1, Arhgap28, Tgif1, ENSRNOG00000015733, Myl12a, Lpin2, Smchd1, Ndc80, Yes1, Tyms, AY172581.4, ENSRNOG00000030644, ENSRNOG00000031033, AY172581.14, AY172581.15,
AY172581.21, Uxt, Syn1, Araf, Usp11, Cdk16, Uba1, Ndufb11, Rbm10, Rgn, Rp2, Slc9a7, Kdm6a, Fundc1, Efhc2, Maob, Cask, Ddx3x, Ube2q2l, Med14, Cxhxorf38, Atp6ap2, Bcor, Mid1ip1, ENSRNOG00000058059,
Rpgr, Xk, Dynlt3, Fbxl17l1, ENSRNOG00000052581, Ftsj1, Porcn, Ebp, Tbc1d25, Rbm3, Wdr13, Suv39h1, Slc35a2, Pim2, Otud5, Gripap1, Ccdc120, Praf2, Wdr45, Gpkow, Magix, Plp2, Ccdc22, Usp27x, Ubqln2,
Mageh1, Gnl3l, Fgd1, ENSRNOG00000002556, Fam120c, Vcf2, Phf8, Hsd17b10, Ribc1, Smc1a, Iqsec2, Kdm5c, Tspyl2, Apex2, Shroom2, Clcn4, Mid1, Hccs, Msl3, Tmsb4x, Rab9a, Ofd1, Gemin8, Fancb, Mospd2,
Piga, Pir, Ca5b, Zrsr2, Ap1s2, Rnf138l1, Syap1, Txlng, Rbbp7, Rai2, Pdha1, Rps6ka3, Eif1ax, Sh3kbp1, Bclaf3, Yy2, Sms, Prdx4, Acot9, Sat1, Tbl1x, Prkx, Ptges3l1, Pnpla4, Prrg1,
Cfap47, Tmem47, Dmd, Gk, Arx, Pola1, Pdk3, Zfx, Eif2s3, Klhl15, Apoo, Cxhxorf58, Maged1, ENSRNOG00000022607, Spin4, Amer1, Zc4h2, Msn, Ar, Ophn1, Yipf6, Stard8, Efnb1, Pja1, ENSRNOG00000061946,
Eda, ENSRNOG00000002953, ENSRNOG00000002838, Kif4a, Dlg3, Snx12, ENSRNOG00000051130, Foxo4, Med12, ENSRNOG00000003746, Nono, Taf1, Ogt, Pin4, Ercc6l, Rps4x, Cited1, Hdac8, Phka1, Zfp449, AABR07039304.1, Rtl8a, Slc16a2, ENSRNOG00000021552, Pbdc1,
Magee1, Atrx, Magt1, Cox7b, Atp7a, Pgk1, Taf9b, Fndc3c1, Chmp1b2, ENSRNOG00000045768, Brwd3, ENSRNOG00000049192, ENSRNOG00000002280, Pou3f4, Apool, Chm, Nap1l3, Sytl4, Cstf2, Cenpi, Rpl36a, Gla, Armcx3, Zmat1, Tceal8,
Tceal9, Bex3, Fam199x, Serpina7, LOC147998324, Rnf128, Tbc1d8b, Prps1, Tsc22d3, Mid2, ENSRNOG00000057649, Col4a5, Nxt2, Acsl4, Tmem164, Ammecr1, ENSRNOG00000005753, ENSRNOG00000051136, Pls3, Wdr44, Il13ra1, Pgrmc1, Akap17b, Slc25a5, Steep1,
Ube2a, Nkrf, Septin6, Rpl39, Upf3b, Nkap, Lamp2, Mcts1, ENSRNOG00000002536, Thoc2, Stag2, Xpnpep2, Utp14a, Aifm1, Slc25a14, Rbmx2, Enox2, Igsf1, Stk26, Rap2c, Gpc4, ENSRNOG00000054106, Nsdhl, Cetn2, Fmr1,
Dkc1, G6pd, Fam3a, Slc10a3, Ubl4a, Lage3, Plxna3, Fam50a, Gdi1, Atp6ap1, Tafazzin, Dnase1l1, Rpl10, Emd, Flna, ENSRNOG00000059675, Irak1, Hcfc1, Renbp, Naa10, Ssr4, Idh3g, Bcap31, Abcd1, Slc6a8,
Dusp9, Haus7, Zfp275, Ints6l, Slc9a6, ENSRNOG00000000881, Fhl1, Htatsf1, Rbmx, LOC103694537, ENSRNOG00000062152, Kdm5d, LOC147997940, Ddx3y
